Organism: Homo sapiens
Source: Harmonizome dataset GO Biological Process Annotations
Set type: biological process
Association: gene-biological process associations from curated gene annotations
Measurement: association by literature curation

Genes (11):
- CAMTA2 (calmodulin binding transcription activator 2)
- GATA4 (GATA binding protein 4)
- GATA6 (GATA binding protein 6)
- HDAC4 (histone deacetylase 4)
- HEY2 (hes related family bHLH transcription factor with YRPW motif 2)
- INPP5F (inositol polyphosphate-5-phosphatase F)
- KDM4A (lysine demethylase 4A)
- KLF15 (KLF transcription factor 15)
- MEF2C (myocyte enhancer factor 2C)
- NPPA (natriuretic peptide A)
- TCAP (titin-cap)

Gene set: muscle hypertrophy in response to stress
The enlargement or overgrowth of all or part of a muscle organ or tissue due to an increase in the size of its muscle cells as a result of a disturbance in organismal or cellular homeostasis. (Gene Ontology, GO_0003299)
Link: http://amigo.geneontology.org/amigo/term/GO:0003299
